Relations of Homo sapiens ASIC2 in MSigDB transcription factor motif sets, through Pathway Commons

ASIC2 has its expression controlled by AHR; ALX1; FOXF2; FOXI1; FOXJ1; FOXL1; FOXO4; GATA3; GTF3A; IRF1; ITGAL; LMO2; MECOM; MYB; MYOD1; NFIL3; NKX2-1; NR1H3; PAX2; PAX4; POU1F1; POU2F1; POU3F2; REPIN1; SREBF1.
ASIC2 has its expression controlled by STAT3; STAT5A; STAT6; TCF3; TEF; TP53; TRAF4; ZBTB18; ZNF384.